Organism: Homo sapiens
Source: Rat Genome Database Pathway Ontology annotations
Evidence codes: TAS traceable author statement

Genes annotated directly (1):
- AR (androgen receptor): TAS PMID:12372281

Pathway: Kennedy's disease pathway
An inherited neurodegenerative disease caused by an expanded polyglutamine (polyQ) tract. Various pathways are disrupted and contribute to the manifestation of the condition.
Identifier: PW:0000172
Synonyms: Kennedy disease pathway; spinal bulbar muscular atrophy pathway; spinobulbar muscular atrophy disease pathway; spinobulbar muscular atrophy pathway; X-Linked Bulbo-Spinal Atrophy pathway; X-linked Spinal and Bulbar Muscular Atrophy pathway
Parent terms: is a polyglutamine repeat pathway
